GO term: integrator complex assembly
Species: Danio rerio
Database: Gene Ontology annotations
Description: The aggregation, arrangement and bonding together of a set of components to form the integrator complex.
Identifier: GO:0160234
Parent terms: is a protein-containing complex assembly
Aspect: biological process
Evidence codes: ISS sequence or structural similarity

Genes annotated directly (1):
- brat1 (BRCA1 associated ATM activator 1): involved in, ISS
